# SHC-mediated cascade:FGFR2 R-HSA-5654699

Organism: Homo sapiens
Source: Enrichr library Reactome 2022
Set type: genes taking part in a curated pathway
Resource: https://reactome.org/download-data

Genes (22):
- FGF6 (fibroblast growth factor 6)
- SOS1 (SOS Ras/Rac guanine nucleotide exchange factor 1)
- FGF10 (fibroblast growth factor 10)
- FGF20 (fibroblast growth factor 20)
- FGF5 (fibroblast growth factor 5)
- FGFR2 (fibroblast growth factor receptor 2)
- GRB2 (growth factor receptor bound protein 2)
- FGF1 (fibroblast growth factor 1)
- FGF8 (fibroblast growth factor 8)
- FGF13 (fibroblast growth factor 13)
- FGF22 (fibroblast growth factor 22)
- FGF7 (fibroblast growth factor 7)
- FGF3 (fibroblast growth factor 3)
- NRAS (NRAS proto-oncogene, GTPase)
- SHC1 (SHC adaptor protein 1)
- FGF4 (fibroblast growth factor 4)
- FGF17 (fibroblast growth factor 17)
- FGF9 (fibroblast growth factor 9)
- FGF18 (fibroblast growth factor 18)
- FGF16 (fibroblast growth factor 16)
- FGF23 (fibroblast growth factor 23)
- HRAS (HRas proto-oncogene, GTPase)
